glucan 1,4-alpha-glucosidase activity
Bos taurus, Gene Ontology annotations

Catalysis of the hydrolysis of terminal (1->4)-linked alpha-D-glucose residues successively from non-reducing ends of the chains with release of beta-D-glucose.

Identifier: GO:0004339
Synonyms: glucoamylase activity
Parent terms: is a alpha-glucosidase activity
Aspect: molecular function
Evidence codes: IEA electronic annotation

Genes annotated directly (3):
- GAA (alpha glucosidase): enables, IEA
- GANAB (glucosidase II alpha subunit): enables, IEA
- SI (sucrase-isomaltase): enables, IEA
